Organism: Dictyostelium discoideum
Source: Gene Ontology annotations
Aspect: biological process
Evidence codes: IDA direct assay; IMP mutant phenotype

Genes annotated directly (4):
- ctxA (actin binding protein): acts upstream of or within, IDA PMID:36165849
- kif12 (kinesin family member 12): involved in, IDA PMID:22379107
- mhcA (myosin II heavy chain): involved in, IMP PMID:23442953
- icpA (inner centromere protein, ARK binding region family protein): involved in, IDA PMID:22379107

Further genes annotated to more specific terms (3):
DDB_G0282801, gapA, iplA

GO term: response to mechanical stimulus
Any process that results in a change in state or activity of a cell or an organism (in terms of movement, secretion, enzyme production, gene expression, etc.) as a result of a mechanical stimulus.
Identifier: GO:0009612
Synonyms: mechanical stimulus response
Parent terms: is a response to external stimulus; is a response to abiotic stimulus
Child terms with annotated genes: detection of mechanical stimulus (4); cellular response to mechanical stimulus (2)
